Organism: Mus musculus
Source: Rat Genome Database disease ontology annotations
Evidence codes: IMP mutant phenotype; ISO sequence orthology

Genes annotated directly (11):
- H2-Eb1 (histocompatibility 2, class II antigen E beta): severity, ISO PMID:19616314
- Bche (butyrylcholinesterase): ISO PMID:20122907
- Shh (sonic hedgehog signaling molecule): ISO PMID:12926841
- Il4ra (interleukin 4 receptor, alpha): ISO PMID:11164908
- Cd274 (CD274 antigen): severity, IMP PMID:21494618
- Grn (granulin): ISO PMID:21613335 | susceptibility, ISO PMID:20463744
- Gc (vitamin D binding protein): ISO PMID:20093204
- Mmp9 (matrix metallopeptidase 9): ISO PMID:14504963
- Igfbp3 (insulin-like growth factor binding protein 3): disease progression, ISO PMID:15732261
- Adamts14 (ADAM metallopeptidase with thrombospondin type 1 motif 14): ISO PMID:15913795
- H2-Ab1 (histocompatibility 2, class II antigen A, beta 1): severity, ISO PMID:19616314

Disease: primary progressive multiple sclerosis
A multiple sclerosis that is characterized by steady worsening of neurologic functioning, without any distinct relapses or periods of remission. The rate of progression may vary over time, with occasional plateaus or temporary improvements, but the progression is continuous.
Identifier: DOID:0050784
Synonyms: PPMS; primary-progressive MS; progressive remittent multiple sclerosis
Parent terms: is a multiple sclerosis
